Methylovorus mays: curated Gene Ontology annotations
Source: UniProt-GOA
Evidence codes: EXP inferred from experiment

glutamate-ethylamine ligase activity (molecular function, GO:0047942)
- A9ZPH9 (Glutamate--methylamine ligase): enables, EXP PMID:17284842; enables, EXP PMID:18175924

glutamate-methylamine ligase activity (molecular function, GO:0047943)
- A9ZPH9: enables, EXP PMID:18175924; enables, EXP PMID:17284842
